GO term: positive regulation of mitochondrial fission
Species: Dictyostelium discoideum
Database: Gene Ontology annotations
Description: Any process that increases the rate, frequency or extent of mitochondrial fission. Mitochondrial fission is the division of a mitochondrion within a cell to form two or more separate mitochondrial compartments.
Identifier: GO:0090141
Synonyms: positive regulation of mitochondrial division
Parent terms: is a positive regulation of organelle organization; is a positive regulation of developmental process; is a regulation of mitochondrial fission
Regulates: positively regulates mitochondrial fission
Aspect: biological process
Evidence codes: IMP mutant phenotype

Genes annotated directly (1):
- midA (DUF185 family protein): acts upstream of or within, IMP PMID:22980139
